Phenotype: Aggressive behavior (part 1 of 2)
Species: Homo sapiens
Database: Human Phenotype Ontology gene annotations
Description: Behavior or an act aimed at harming a person, animal, or physical property (e.g., acts of physical violence; shouting, swearing, and using harsh language; slashing someone's tires).
Identifier: HP:0000718
Synonyms: Aggression; Aggressiveness
Parent terms: is a Disinhibition
Child terms with annotated genes: Violent behavior (3); Age-inappropriate oppositional behavior (6)

Genes with this phenotype in their diseases (328):
- TBC1D24: Myoclonic epilepsy of infancy (ORPHA:86909, frequent)
- UQCC2: mitochondrial complex III deficiency nuclear type 7 (OMIM:615824, 1/1)
- USP7: Hao-Fountain syndrome due to USP7 mutation (OMIM:616863, 5/7); Hao-Fountain syndrome due to 16p13.2 microdeletion (ORPHA:500055, frequent)
- ARID1A: Coffin-Siris syndrome (ORPHA:1465, occasional)
- NSD2: Rauch-Steindl syndrome (OMIM:619695, 1/1)
- ZMYND11: intellectual developmental disorder, autosomal dominant 30, with speech delay and behavioral abnormalities (OMIM:616083, 3/7)
- ADAT3: intellectual disability-strabismus syndrome (OMIM:615286, very rare); Intellectual disability-strabismus syndrome (ORPHA:363528, occasional)
- SLC25A13: Citrullinemia type II (ORPHA:247585, frequent)
- DYNC1I2: neurodevelopmental disorder with microcephaly and structural brain anomalies (OMIM:618492, 3/3)
- PDE2A: intellectual developmental disorder with paroxysmal dyskinesia or seizures (OMIM:619150, 1/2)
- ELP2: intellectual developmental disorder, autosomal recessive 58 (OMIM:617270, 2/2)
- FMO3: Severe primary trimethylaminuria (ORPHA:468726, occasional)
- CHD5 (chromodomain helicase DNA binding protein 5): parenti-mignot neurodevelopmental syndrome (OMIM:619873, 3/11)
- NDST1: intellectual developmental disorder, autosomal recessive 46 (OMIM:616116, 5/8)
- MECP2: X-linked intellectual disability-psychosis-macroorchidism syndrome (ORPHA:3077, frequent)
- HTRA1: Cerebral autosomal recessive arteriopathy-subcortical infarcts-leukoencephalopathy (ORPHA:199354, occasional)
- EFHC1: Juvenile myoclonic epilepsy (ORPHA:307, very rare)
- SARS1: neurodevelopmental disorder with microcephaly, ataxia, and seizures (OMIM:617709, 4/4)
- TMEM147: neurodevelopmental disorder with facial dysmorphism, absent language, and pseudo-pelger-huet anomaly (OMIM:620075, 2/22)
- SQSTM1: Behavioral variant of frontotemporal dementia (ORPHA:275864, very frequent)
- HSD17B10 (hydroxysteroid 17-beta dehydrogenase 10): HSD10 mitochondrial disease (OMIM:300438)
- SLC4A10: neurodevelopmental disorder with hypotonia and characteristic brain abnormalities (OMIM:620746, 2/5)
- FBXL3: intellectual disability, short stature, facial anomalies, and joint dislocations (OMIM:606220, 1/8)
- FGF14: Spinocerebellar ataxia type 27A (ORPHA:98764, frequent)
- HERC2 (HECT and RLD domain containing E3 ubiquitin protein ligase 2): developmental delay with autism spectrum disorder and gait instability (OMIM:615516)
- CPLX1: Myoclonic epilepsy of infancy (ORPHA:86909, frequent)
- KLHL20: neurodevelopmental disorder with early-onset seizures, facial dysmorphism, and behavioral abnormalities (OMIM:621390, 8/13)
- CACNA1A: Lennox-Gastaut syndrome (ORPHA:2382, frequent); Alternating hemiplegia of childhood (ORPHA:2131, occasional)
- PPFIA3: PPFIA3-related neurodevelopmental disorder (OMIM:621122, 1/4)
- ARID2: Coffin-Siris syndrome 6 (OMIM:617808, 1/4); Coffin-Siris syndrome (ORPHA:1465, occasional)
- ATP13A2: autosomal recessive spastic paraplegia type 78 (OMIM:617225, 1/5); Kufor-Rakeb syndrome (OMIM:606693)
- NAV3: neurodevelopmental disorder with poor or absent speech, dysmorphic facies, and behavioral abnormalities (OMIM:621182, 6/15)
- LRRC7: autosomal dominant intellectual developmental disorder 77 (OMIM:621415, 6/7)
- KCNQ3: Juvenile myoclonic epilepsy (ORPHA:307, very rare)
- RFX7: intellectual developmental disorder, autosomal dominant 71, with behavioral abnormalities (OMIM:620330, 3/11)
- CEP290: Joubert syndrome 5 (OMIM:610188, 1/9)
- NAA10: microphthalmia, syndromic 1 (OMIM:309800)
- CHD2: Lennox-Gastaut syndrome (ORPHA:2382, frequent)
- AHDC1: AHDC1-related intellectual disability - obstructive sleep apnea - mild dysmorphism syndrome (OMIM:615829, 7/23)
- TSC2: Tuberous sclerosis complex (ORPHA:805, frequent)
- DGCR8: velocardiofacial syndrome (OMIM:192430)
- TRIP12: Clark-Baraitser syndrome (OMIM:617752, 3/9)
- POU4F1: Non-progressive cerebellar ataxia with intellectual disability (ORPHA:314647, frequent)
- SMARCC2: Coffin-Siris syndrome 8 (OMIM:618362, 10/15); Coffin-Siris syndrome (ORPHA:1465, occasional)
- MANBA: beta-mannosidosis (OMIM:248510)
- TAF4: intellectual developmental disorder, autosomal dominant 73 (OMIM:620450, 1/1)
- SPR: dopa-responsive dystonia due to sepiapterin reductase deficiency (OMIM:612716, 1/2)
- SOX11 (SRY-box transcription factor 11): Coffin-Siris syndrome (ORPHA:1465, occasional)
- PSEN2 (presenilin 2): Alzheimer disease 4 (OMIM:606889, 1/2)
- CLCN2: Juvenile myoclonic epilepsy (ORPHA:307, very rare)
- NAGS (N-acetylglutamate synthase): hyperammonemia due to N-acetylglutamate synthase deficiency (OMIM:237310)
- SMARCD1: Coffin-Siris syndrome (ORPHA:1465, occasional)
- EBP (EBP cholestenol delta-isomerase): MEND syndrome (ORPHA:401973, occasional)
- PCDH19: PCDH19 clustering epilepsy (ORPHA:714652, frequent); developmental and epileptic encephalopathy, 9 (OMIM:300088)
- CACNB4 (calcium voltage-gated channel auxiliary subunit beta 4): Juvenile myoclonic epilepsy (ORPHA:307, very rare)
- SH2B1: Severe early-onset obesity-insulin resistance syndrome due to SH2B1 deficiency (ORPHA:329249, frequent)
- MGAT2: MGAT2-congenital disorder of glycosylation (OMIM:212066)
- PAK3: intellectual developmental disorder, X-linked 30 (OMIM:300558, 4/5)
- BCAP31: Severe motor and intellectual disabilities-sensorineural deafness-dystonia syndrome (ORPHA:369939, occasional)
- HDC: Tourette syndrome (OMIM:137580)
- NAGLU: mucopolysaccharidosis type 3B (OMIM:252920)
- MAPT: Behavioral variant of frontotemporal dementia (ORPHA:275864, very frequent)
- DNM1: Lennox-Gastaut syndrome (ORPHA:2382, frequent)
- NDP: Norrie disease (OMIM:310600)
- ZSCAN10: otofacial neurodevelopmental syndrome (OMIM:620910, 2/7)
- PGM2L1: neurodevelopmental disorder with hypotonia, dysmorphic facies, and skin abnormalities (OMIM:620191, 1/4)
- HEPHL1: pili torti-developmental delay-neurological abnormalities syndrome (OMIM:261990, 1/1)
- LMAN2L: intellectual developmental disorder, autosomal recessive 52 (OMIM:616887, 1/7)
- FBXW11: neurodevelopmental, jaw, eye, and digital syndrome (OMIM:618914, 2/6)
- CUX2 (cut like homeobox 2): Lennox-Gastaut syndrome (ORPHA:2382, frequent)
- TM2D3: neurocardiorenal malformation syndrome (OMIM:621379, 1/1)
- UBTF (upstream binding transcription factor): Childhood-onset motor and cognitive regression syndrome with extrapyramidal movement disorder (ORPHA:500180, occasional)
- EEF1A2: autosomal dominant intellectual developmental disorder 38 (OMIM:616393, 2/2); developmental and epileptic encephalopathy, 33 (OMIM:616409, 1/1)
- SCN1A: Lennox-Gastaut syndrome (ORPHA:2382, frequent)
- PUS7 (pseudouridine synthase 7): intellectual developmental disorder with abnormal behavior, microcephaly, and short stature (OMIM:618342, 7/8)
- RHOBTB2: Alternating hemiplegia of childhood (ORPHA:2131, occasional)
- KDM3B: Diets-Jongmans syndrome (OMIM:618846, 1/15)
- ACBD6: neurodevelopmental disorder with progressive movement abnormalities (OMIM:620785, 14/37)
- EIF2S3: MEHMO syndrome (OMIM:300148)
- GABRD: Juvenile myoclonic epilepsy (ORPHA:307, very rare)
- CHMP2B: frontotemporal dementia and/or amyotrophic lateral sclerosis 7 (OMIM:600795); Behavioral variant of frontotemporal dementia (ORPHA:275864, very frequent)
- CEP85L: lissencephaly 10 (OMIM:618873, 2/13)
- TMEM222: neurodevelopmental disorder with motor and speech delay and behavioral abnormalities (OMIM:619470, 6/17)
- PRNP: Huntington disease-like 1 (OMIM:603218); Spongiform Encephalopathy with Neuropsychiatric Features (OMIM:606688, 4/9); Gerstmann-Straussler-Scheinker syndrome (OMIM:137440)
- WBP4: NEURODEVELOPMENTAL DISORDER WITH HYPOTONIA, FEEDING DIFFICULTIES, FACIAL DYSMORPHISM, AND BRAIN ABNORMALITIES (OMIM:620852, 1/7)
- AP1G1: Usmani-Riazuddin syndrome, autosomal recessive (OMIM:619548, 2/3); Usmani-Riazuddin syndrome, autosomal dominant (OMIM:619467, 4/8)
- INPP5E: MORM syndrome (ORPHA:75858, frequent); Joubert syndrome 1 (OMIM:213300)
- NRCAM: neurodevelopmental disorder with neuromuscular and skeletal abnormalities (OMIM:619833, 1/5)
- NKAP: intellectual developmental disorder, X-linked, syndromic, Hackmann-Di Donato type (OMIM:301039)
- PPP2R5D: Houge-Janssens syndrome type 1 (ORPHA:457279, frequent)
- OCRL (OCRL inositol polyphosphate-5-phosphatase): oculocerebrorenal syndrome (OMIM:309000)
- DPYSL5: Ritscher-Schinzel syndrome 4 (OMIM:619435, 4/7)
- MED16 (mediator complex subunit 16): Guillouet-Gordon syndrome (OMIM:621220, 1/1)
- MED25: Basel-Vanagaite-Smirin-Yosef syndrome (ORPHA:464738, occasional)
- ABCA2: intellectual developmental disorder with poor growth and with or without seizures or ataxia (OMIM:618808, 1/2)
- SMARCA4: Coffin-Siris syndrome (ORPHA:1465, occasional)
- HIVEP2: intellectual developmental disorder, autosomal dominant 43 (OMIM:616977, 1/3)
- MBD5: intellectual developmental disorder, autosomal dominant 1 (OMIM:156200)
- VPS16: dystonia 30 (OMIM:619291, 1/19)
- TSC1: Tuberous sclerosis complex (ORPHA:805, frequent)
- RORB: epilepsy, idiopathic generalized, susceptibility to, 15 (OMIM:618357)
- JKAMP: neurodevelopmental disorder with seizures and impaired intellectual and language development (OMIM:621533, 1/1)
- DGCR6: velocardiofacial syndrome (OMIM:192430)
- GABRB3: Lennox-Gastaut syndrome (ORPHA:2382, frequent)
- CDC42BPB: Chilton-Okur-Chung neurodevelopmental syndrome (OMIM:619841, 4/14)
- UNC13A (unc-13 homolog A): neurodevelopmental disorder with speech delay, movement abnormalities, and seizures (OMIM:621456, 1/1)
- GAMT: Guanidinoacetate methyltransferase deficiency (ORPHA:382, occasional); guanidinoacetate methyltransferase deficiency (OMIM:612736, 2/5)
- FOXP1: intellectual disability-severe speech delay-mild dysmorphism syndrome (OMIM:613670, 1/1)
- LEPR: obesity due to leptin receptor gene deficiency (OMIM:614963, 3/3)
- UBE2A: X-linked intellectual disability, Nascimento type (ORPHA:163956, frequent); intellectual developmental disorder, X-linked, syndromic, Nascimento type (OMIM:300860, 2/5)
- ARPC4 (actin related protein 2/3 complex subunit 4): developmental delay, language impairment, and ocular abnormalities (OMIM:620141, 1/7)
- PYCR2: PYCR2-related microcephaly-progressive leukoencephalopathy (ORPHA:481152, occasional)
- PIGY: hyperphosphatasia with impaired intellectual development syndrome 6 (OMIM:616809)
- KDM6B: neurodevelopmental disorder with coarse facies and mild distal skeletal abnormalities (OMIM:618505, 9/9)
- SLC6A17: Progressive essential tremor-speech impairment-facial dysmorphism-intellectual disability-abnormal behavior syndrome (ORPHA:457212, frequent); intellectual developmental disorder, autosomal recessive 48 (OMIM:616269, 5/5)
- SOX4: Coffin-Siris syndrome (ORPHA:1465, occasional)
- ATP7B: Wilson disease (ORPHA:905, very frequent)
- KDM4B: intellectual developmental disorder, autosomal dominant 65 (OMIM:619320, 2/5)
- RPS6KC1: neurodevelopmental disorder with spasticity, thin corpus callosum, and decreased brain white matter (OMIM:621460, 3/12)
- PRRT2: Paroxysmal exertion-induced dyskinesia (ORPHA:98811, occasional)
- SLITRK2: intellectual developmental disorder, X-linked 111 (OMIM:301107, 2/8)
- ANK3: intellectual developmental disorder, autosomal recessive 37 (OMIM:615493); ANK3-related intellectual disability-sleep disturbance syndrome (ORPHA:356996, frequent)
- SPAST: hereditary spastic paraplegia 4 (OMIM:182601)
- LINS1: intellectual developmental disorder, autosomal recessive 27 (OMIM:614340, 1/2)
- TRIO: intellectual developmental disorder, autosomal dominant 63, with macrocephaly (OMIM:618825, 3/9); intellectual developmental disorder, autosomal dominant 44, with microcephaly (OMIM:617061, 5/13); Micrognathia-recurrent infections-behavioral abnormalities-mild intellectual disability syndrome (ORPHA:476126, occasional)
- MMADHC: Homocystinuria-megaloblastic anemia cblD type (OMIM:620952, 1/1)
- CAPRIN1: neurodevelopmental disorder with language impairment, autism, and attention deficit-hyperactivity disorder (OMIM:620782, 1/12)
- SETD1A: neurodevelopmental disorder with speech impairment and dysmorphic facies (OMIM:619056, 5/14)
- ODC1: neurodevelopmental disorder with alopecia and brain abnormalities (OMIM:619075, 1/3); Global developmental delay-alopecia-macrocephaly-facial dysmorphism-structural brain anomalies syndrome (ORPHA:544488, frequent)
- SLC52A2: Brown-Vialetto-van Laere syndrome 2 (OMIM:614707, occasional)
- EHMT1: Kleefstra syndrome 1 (OMIM:610253, 27/104)
- DPAGT1: DPAGT1-CDG (ORPHA:86309, occasional); DPAGT1-congenital disorder of glycosylation (OMIM:608093, occasional)
- KDM5B: intellectual developmental disorder, autosomal recessive 65 (OMIM:618109, 1/3)
- SOX5: Developmental and speech delay due to SOX5 deficiency (ORPHA:313892, occasional)
- NFASC (neurofascin): neurodevelopmental disorder with central and peripheral motor dysfunction (OMIM:618356)
- TTI2: intellectual developmental disorder, autosomal recessive 39 (OMIM:615541, 3/3); Severe intellectual disability-short stature-behavioral abnormalities-facial dysmorphism syndrome (ORPHA:391307, frequent)
- IQSEC1: intellectual developmental disorder with short stature and behavioral abnormalities (OMIM:618687, 3/5)
- TMEM240: spinocerebellar ataxia type 21 (OMIM:607454)
- ZMIZ1: neurodevelopmental disorder with dysmorphic facies and distal skeletal anomalies (OMIM:618659)
- DYRK1A: DYRK1A-related intellectual disability syndrome due to 21q22.13q22.2 microdeletion (ORPHA:268261, occasional)
- NONO: intellectual developmental disorder, X-linked, syndromic 34 (OMIM:300967); Macrocephaly-intellectual disability-left ventricular non compaction syndrome (ORPHA:466791, occasional)
- CAMTA1: Non-progressive cerebellar ataxia with intellectual disability (ORPHA:314647, frequent); cerebellar dysfunction with variable cognitive and behavioral abnormalities (OMIM:614756, 3/14)
- KIF11: microcephaly with or without chorioretinopathy, lymphedema, or impaired intellectual development (OMIM:152950, occasional)
- LINGO1: intellectual developmental disorder, autosomal recessive 64 (OMIM:618103, 5/5)
- SETBP1: intellectual developmental disorder, autosomal dominant 29 (OMIM:616078, 7/34)
- ATP9A (ATPase phospholipid transporting 9A): neurodevelopmental disorder with poor growth and behavioral abnormalities (OMIM:620242, 2/2)
- TBP (TATA-box binding protein): spinocerebellar ataxia type 17 (OMIM:607136)
- HECTD4: neurodevelopmental disorder with seizures, spasticity, and complete or partial agenesis of the corpus callosum (OMIM:620250, 4/7)
- SIN3A: chromosome 15q24 deletion syndrome (OMIM:613406, 1/1)
- BAIAP2: developmental and epileptic encephalopathy 120 (OMIM:621468, 1/5)
- MAPK1 (mitogen-activated protein kinase 1): Noonan syndrome 13 (OMIM:619087, 2/7)
- ZFX: intellectual developmental disorder, X-linked, syndromic 37 (OMIM:301118, 1/18)
- HDAC4 (histone deacetylase 4): 2q37 microdeletion syndrome (OMIM:600430, 2/6)
- UBE3C: neurodevelopmental disorder with absent speech and movement and behavioral abnormalities (OMIM:620270, 3/3)
- CHKA: neurodevelopmental disorder with microcephaly, movement abnormalities, and seizures (OMIM:620023, 3/6)
- FIG4: bilateral parasagittal parieto-occipital polymicrogyria (OMIM:612691, 3/6); Bilateral parasagittal parieto-occipital polymicrogyria (ORPHA:208441, occasional)
- KICS2 (KICSTOR subunit 2): autosomal recessive intellectual developmental disorder 83 (OMIM:621100, 1/5)
- EP300: Rubinstein-Taybi syndrome due to EP300 haploinsufficiency (ORPHA:353284, occasional)
- CUL4B: intellectual developmental disorder, X-linked, syndromic, Cabezas type (OMIM:300354, 12/15); X-linked intellectual disability, Cabezas type (ORPHA:85293, frequent)
- BCKDK (branched chain keto acid dehydrogenase kinase): branched-chain keto acid dehydrogenase kinase deficiency (OMIM:614923, 8/18)
